Organism: Homo sapiens
Source: Enrichr
Each entry lists substrates of a phosphatase.

PAK1, CAMK2A, CAMK4, CAMK1 (PPM1F)
SMAD3, SMAD2, POLR2A, SMAD1 (SCP2)
SMAD3, SMAD2, POLR2A, SMAD1 (CTDSP1)
MAPK3, MAPK1, MAPK14 (DUPD1)
MAPK9, MAPK3, MAPK1 (DUSP4)
MAPK9, MAPK8, MAPK3, MAPK1, MAPK14 (DUSP9)
MAPK9, MAPK8, MAPK14 (DUSP10)
PDHA2, PDHA1, SMAD1 (PDP1)
PDHA2, PDHA1, SMAD1 (PDP2)
KIFAP3, TP53, MAPK14 (DUSP26)
MAPK3, MAPK1, MAPK14 (PTPN7)
MAPK9, MAPK8, MAPK3, MAPK1, MAPK14 (DUSP1)
MAPK9, MAPK3, MAPK14 (DUSP14)
ACLY, H4C1, GNB1, KCNN4 (PHPT1)
TEK, KDR, MET (PTPRB)
COIL, H2AX, H2A1, H2B1A, SMN1, DDX20 (PPM1G)
AKT3, AKT1, AKT2, PRKCB, PRKCA, STK4 (PHLPP1)
AKT3, AKT1, AKT2, PRKCB, PRKCA, STK4 (PHLPP2)
CUX1, CDK4, MAPK3, CDK2, CDK1, MAPK1, EGFR, RAF1 (CDC25A)
MAPT, CDC37, BAD, MOK, CSNK1E, NR3C1, MAP3K5, RAF1 (PPP5C)
LIMK1, DSTN, CFL1, CORO1B (SSH1)
RELA, HDAC3, MAP4K1, H2AX, RPA2, NDEL1 (PPP4C)
PTPRF, INSR, CTNNB1, MET (PTPRF)
CTNND1, PXN, STAT3, CDH1 (PTPRT)
PDGFRB, CREB1, SHC1, PTEN, PTK2 (PTEN)
GHR, MAPK12, CD247, VCP (PTPN3)
CERT1, MAP3K7, MAP3K5 (PPM1L)
SRC, CDH1, CTNNB1, PTK2 (PTPN23)
SRC, PSTPIP1, PTK2B, WAS, ABL1, BCAR1, PTK2 (PTPN12)
NSF, ERBB2, EGFR (PTPN9)
CD247, ZAP70, LCK (PTPN22)
H2AX, AURKA, PRKDC, MBP, MAP3K7 (PPP6C)
ITGB1, STMN1, NUCLEOLIN, KRT8, EZR, BCAR1 (PTP4A3)
DOK1, SRC, LCK, BCAR1 (PTPRH)
LYN, SRC, PTPRA, FYN, BCAR1 (PTPRA)
NTRK2, NTRK3, NTRK1, EGFR (PTPRS)
NTRK3, NEK8, EPHB2 (PTPRO)
NFKBIA, PDCD10, IRS1, TRIP6, MBP (PTPN13)
SMAD3, RB1, SMAD2, SMAD1, CAMK2G (CTDSPL)
PSTPIP1, ABL1, FYN, ARHGAP35 (BDP1)

Collection: Phosphatase Substrates from DEPOD
